# CDG syndrome type 4

Organism: Homo sapiens
Source: Enrichr library Rare Diseases AutoRIF ARCHS4 Predictions
Set type: genes associated with a disease
Resource: https://amp.pharm.mssm.edu/geneshot/

Genes (200):
DNAAF8, MTX1, PSMA7, ADRM1, MRPS34, NDUFAB1, CBR1, PRDX1, EPHX1, NOC4L, RUVBL1, SHMT1, ELAC2, RITA1, TMEM184A, BAIAP2L1, SIGMAR1, NDUFS6, NAXE, TK1, TMED3, PYCR1, MRPL28, DUS1L, MCRIP2,
TEKT4, DDX56, PRMT5, PA2G4, SNF8, SRM, SPSB2, PRMT1, RP11-467J12.4, POLR2E, COMTD1, CR392000.1, RECQL4, TUBG1, TLCD1, EMG1, PHB1, WDR38, YIF1A, CCDC78, SPR, SF3B5, NME2, NR2F6, SLC25A1,
ECHS1, CYP2A6, ARL6IP4, TIMM13, ZDHHC12, NDUFB10, ZNF593, CD320, BCKDK, MIF, GPX4, WDR4, DYNC2I2, ICMT, PUS1, CD164L2, GPS1, IFRD2, MRPS24, ZNHIT2, SLC35B2, CDT1, CLPP, NUDC, EIF5A,
RBM42, MRPL38, CCDC124, STOML2, ISOC2, PSMB7, RANBP1, TUBB4B, NPM3, PRDX4, BCAP31, MRPS2, DNPH1, PPIA, P2RY11, ARMC6, MRPL4, GADD45GIP1, LSM7, MRPL46, TEAD4, DPH2, SLC27A2, DTYMK, NHP2,
TRIP6, PKMYT1, TMEM147, CIMIP1, DIPK1B, RRP7A, SNTN, THAP7, CLN6, CDKN2A, APRT, TSPAN1, SLC25A10, SEC13, LMAN2, GFER, GRWD1, GMPPB, NDUFS8, IMP3, G6PC3, FADD, HAGHL, TUFM, IPO4,
PRDX5, PDF, CTU2, WDR77, SEPHS2, MRPL14, TRAP1, SLC44A4, STUB1, MRPL12, IMPDH2, POP7, PRELID1, PSMD8, NANS, CYC1, MRPL2, CORO1B, DDX54, CCT7, LSM4, JMJD8, COX5A, MRPL11, SLC39A1,
PUSL1, MLST8, CTB-60B18.10, ACY1, LRWD1, TIMM23, C1QBP, ZDHHC16, RRP1, POLD2, CCDC86, AHCY, HSPBP1, MDH2, CCDC17, RCC1, NAA10, EXOSC4, MRPL21, FKBP4, POLR3H, AURKAIP1, ATAD3A, SSNA1, ATP5MC1,
PPP1R14B, C11orf97, NLE1, MRPL41, NME1, TOMM40, SIVA1, DDT, STRA13, GPATCH4, RUVBL2, POLDIP2, EIF4EBP1, SNRPB, CXCL17, EIF6, HM13, SLC33A2, ALDH3B1, WDR18, MRPL37, PSMG1, DCXR, MRPS15, EBNA1BP2
